BIOCARTA_ERK5_PATHWAY
Homo sapiens, MSigDB 2026.2.Hs, BioCarta pathways

Role of Erk5 in Neuronal Survival. Axons extend significant distances to innervate target tissues. At the site of innervation, target tissues release neurotrophins including NGF, BDNF and neurotrophin-3 that stimulate the survival of the associated neuron. Local signaling by activated Trk receptors at the synaptic terminus mediates some presynaptic neuronal responses to neurotrophins. Map kinase pathways activated by Trk receptor activate Erk1 and Erk2 at the terminus stimulating axonal growth, and PI3K activates AKT in the terminus as well. Activation of these kinases does not propagate a signal to the cell body though and does not induce a transcriptional response. This local signaling at the terminus or local signaling at the cell body appears distinct from the signaling pathway that transduces the survival signal from the target tissue. Retrograde axonal transport plays an essential role in neuronal survival induced by neurotrophins released at the target tissue. Failure of retrograde neurotrophin signaling may play a role in neurodegenerative conditions. The neuronal survival signal is initiated by binding of neurotrophins to Trk receptors in the presynaptic membrane, then travels back along the axon to the neuronal cell body. To transmit the signal back along the axon, activated Trk receptors are internalized through receptor-mediated endocytosis and receptor containing vesicles then rapidly travel back to the cell body along axonal microtubules. Several reports indicate that neurotrophins remain receptor-bound during the retrograde axonal transport to the cell body, but recently it was reported that retrograde transport of NGF was not required to induce neuronal survival. Once in the cell body, Trk receptors activate multiple pathways. A key pathway activated by Trk after retrograde transport involves Erk5, also called BMK1. Trk activates Mek5, which activates Erk5, inducing phosphorylation of the CREB and Mef2 transcription factors. Erk5 does not directly phosphorylate CREB, but translocates into the nucleus and phosphorylates the kinase Rsk, which phosphorylates CREB in turn. Both CREB and Mef2 induce a transcriptional program that contributes to neuronal survival. Local activation of Erk5 on the cell body does not appear to induce the same signaling system or neuronal survival, indicating that the retrograde transport is an essential part of the survival signaling system. Also, activation of Erk1 and Erk2 in the cell body can induce CREB activation and neuronal survival, but these kinases are not activated by neurotrophins applied to the axonal terminus. Another pathway activated by retrograde neurotrophin signaling though Erk5 is PI3 Kinase.

Members (14):
AKT1, CREB1, GRB2, HRAS, MAPK1, MAPK3, MAPK7, NTRK1, PIK3CA, PIK3CG, PIK3R1, PLCG1, RPS6KA1, SHC1
